Transcription factor: KLF16 (KLF transcription factor 16)
Species: Homo sapiens
Database: ChEA3 tissue library, osteoblast
Content: genes co-expressed with the factor in samples of this tissue

Co-expressed genes (300):
PPP5C, GIPC1, TMEM222, U2AF2, MAP3K11, POLRMT, RBM42, PMPCA, CPTP, FOXP4, RAB35, PANK4, FARSA, NOC4L, CSK, PFN1, DNAJA3, ACD, FXR2, SZRD1, SHKBP1, RAB1B, PUF60, GMEB2, CHMP1A,
SF3A2, RAB5C, SCAF1, BOP1, EEFSEC, RPUSD1, KATNB1, MED16, NOC2L, ZNF296, GNB2, TELO2, TBL3, HDAC1, TBC1D10B, VPS37B, EPN1, SPINDOC, DCAF15, SF3B4, ATP6V0C, CD2BP2, GSK3A, ARF1, CCDC86,
BORCS8-MEF2B, HSF1, RANGAP1, ADAT3, HMGA1, AAMP, PSMD2, GRWD1, LMF2, MAP1S, ZNF787, PES1, SGTA, ARHGDIA, ELAC2, PPAN, CDCA4, IFRD2, CLUH, SLC25A1, MAP7D1, SAP30BP, RELA, CANT1, PTBP1,
DNM2, CCDC22, LYPLA2, AP1B1, NSFL1C, SUV39H1, RPS3AP5, DUS2, DDX28, TWF2, RAVER1, MAEA, VGF, MBLAC1, CCND3, TRIM21, ABT1, KB-1396H2.2, FASTKD4, PRPF6, EHD4, FAM131C, TRAF2, CTU2, THOP1,
PRMT1, DPH2, ADPRS, GPKOW, NELFB, UNC45A, STUB1, VARS1, PEX14, SMARCB1, APEX2, SPOUT1, CDPF1, RIC8A, PPIF, TRIM28, GFUS, PLEK2, JPT2, TMEM201, ATAD3A, SPATA2L, BAG6, YJU2, DDX56,
POLDIP2, UQCRC1, SNX17, ZNF653, KCTD17, MRPS2, EDC3, SYMPK, RP11-599B13.6, ORAI1, SCYL1, TAF6L, MCM5, LAP3P2, COPS6, HNRNPAB, GOT2, KIFC3, DNAJC11, ASCC2, DBNL, CCDC137, RTL8A, ALG3, RP11-234B24.6,
CXXC1, NFYC, PTMS, TRMT1, CAPN1, RBM4, KHSRP, CSRNP1, EFHD2, G6PC3, IKBKE, UBALD1, FJX1, GTF2H4, BTBD10P1, EIF4A1, RANBP3, TRAP1, PCBP1, ARMC6, KCNAB3, SENP3, SLC19A1, KLC2, TFEB,
SDC1, PPP1CA, PRPF19, GALE, GTPBP1, PSMD3, DDX23, LRWD1, EIF5A, HSPBP1, EIF4A3, STIP1, SDHA, PRKAR1B, UBE2M, ALAS1, DDA1, IRAK2, ERF, INO80E, CMTM7, GMPPA, AP1M1, HNRNPL, PGAM5,
POLD1, PTPA, UBE2I, PAK4, GRB7, RP11-5P18.10, PRELID1P1, ADRM1, CDC34, PTDSS1, ZNF628, EFTUD2, ZNF598, SLC52A2, ZNF408, STRN4, DAXX, CLN6, TOE1, PPIAP9, NUP85, UBE2SP1, DAP, SHISA5, SMG5,
RPS7P4, SIRT6, DLST, TUFM, MCRS1, TOX2, GEMIN4, RP11-137J7.3, EIF3B, DMAC2, NCLN, MDH2, GMPPB, NLE1, REEP4, DPP3, RAD23A, HGS, C11orf68, DHX37, ENTR1, PPP2R1A, TMEM177, NDUFV1, PYCR3,
GPS1, ATP6V0D1, GAS2L1, ACO2, MYD88, NIBAN2, MCM7, PROB1, NRGN, VPS25, TTLL12, HM13, ARMC7, ARSI, PRPF31, GRK6, IER2, SRP68, CYP2S1, SHB, IMP4, CTB-50L17.10, JMJD7, CNOT3, GCDH,
ZNF414, PSMF1, SNRPA, ATG4D, ATP5F1B, GPN2, TNIP1, WDR46, ERAL1, DAZAP1, SLC39A3, DBN1, PRMT5, ACAD9, GTPBP6, HES7, NOB1, DDX54, NOP2, RPS6KA4, B4GALT3, MCM2, DDX39A, PTGES2, NMT1
